MAB21L4 (Homo sapiens): relations recorded in curated interaction databases

MAB21L4 interacts with CACYBP (BioGRID) [PMID 35705526]; CCR1 (BioGRID) [PMID 33961781]; CDK15 (BioGRID) [PMID 33961781]; NIPSNAP3A (IntAct/BioGRID) [PMID 28514442]; PHF11 (BioGRID) [PMID 33961781]; PIGT (BioGRID) [PMID 33961781]; SOX2 (BioGRID) [PMID 34732716]; SRRT (BioGRID) [PMID 33961781]; SSUH2 (BioGRID) [PMID 33961781].